microRNA set: PLN
Species: Homo sapiens
Database: miEAA, NPInter mature

microRNAs (97):
- hsa-miR-101-3p
- hsa-miR-1208
- hsa-miR-1233-3p
- hsa-miR-1249-3p
- hsa-miR-1251-5p
- hsa-miR-1252-5p
- hsa-miR-1264
- hsa-miR-1267
- hsa-miR-1283
- hsa-miR-129-1-3p
- hsa-miR-129-2-3p
- hsa-miR-139-3p
- hsa-miR-142-3p
- hsa-miR-16-2-3p
- hsa-miR-181b-5p
- hsa-miR-181d-5p
- hsa-miR-190a-5p
- hsa-miR-190b-5p
- hsa-miR-1915-3p
- hsa-miR-194-5p
- hsa-miR-195-3p
- hsa-miR-196a-3p
- hsa-miR-196b-3p
- hsa-miR-204-5p
- hsa-miR-2052
- hsa-miR-2053
- hsa-miR-20a-3p
- hsa-miR-211-5p
- hsa-miR-2116-3p
- hsa-miR-216a-3p
- hsa-miR-28-3p
- hsa-miR-30c-1-3p
- hsa-miR-30c-2-3p
- hsa-miR-3122
- hsa-miR-3133
- hsa-miR-3145-3p
- hsa-miR-3148
- hsa-miR-3152-3p
- hsa-miR-3156-5p
- hsa-miR-335-3p
- hsa-miR-338-3p
- hsa-miR-33a-3p
- hsa-miR-33b-3p
- hsa-miR-367-3p
- hsa-miR-369-3p
- hsa-miR-374a-3p
- hsa-miR-374b-3p
- hsa-miR-376a-5p
- hsa-miR-377-3p
- hsa-miR-379-3p
- hsa-miR-380-3p
- hsa-miR-410-3p
- hsa-miR-411-3p
- hsa-miR-421
- hsa-miR-425-3p
- hsa-miR-4277
- hsa-miR-4288
- hsa-miR-4328
- hsa-miR-433-3p
- hsa-miR-4330
- hsa-miR-450b-3p
- hsa-miR-452-3p
- hsa-miR-502-3p
- hsa-miR-510-5p
- hsa-miR-515-3p
- hsa-miR-518d-3p
- hsa-miR-518e-3p
- hsa-miR-518f-3p
- hsa-miR-519a-3p
- hsa-miR-519b-3p
- hsa-miR-519c-3p
- hsa-miR-519e-3p
- hsa-miR-520c-3p
- hsa-miR-522-3p
- hsa-miR-523-3p
- hsa-miR-526a-5p
- hsa-miR-539-5p
- hsa-miR-545-3p
- hsa-miR-551b-3p
- hsa-miR-556-3p
- hsa-miR-568
- hsa-miR-573
- hsa-miR-576-3p
- hsa-miR-579-3p
- hsa-miR-584-5p
- hsa-miR-590-3p
- hsa-miR-599
- hsa-miR-616-3p
- hsa-miR-618
- hsa-miR-632
- hsa-miR-651-5p
- hsa-miR-655-3p
- hsa-miR-7-2-3p
- hsa-miR-769-3p
- hsa-miR-802
- hsa-miR-924
- hsa-miR-938
